amyotrophic lateral sclerosis type 16
Homo sapiens, GenCC gene-disease validity submissions

Identifier: MONDO:0013715

Genes (1):
- SIGMAR1 (sigma receptor chaperone 1): moderate (autosomal recessive, Genomics England PanelApp); strong (autosomal recessive, Labcorp Genetics (formerly Invitae)) PMID:21842496 PMID:25175561; strong (autosomal recessive, PanelApp Australia) PMID:31511340
